Organism: Caenorhabditis elegans
Source: Alliance of Genome Resources curated wild-type expression

Genes expressed here (33):
- hlh-3 (Helix-loop-helix protein 3): (Nematoda Life Stage, in situ reporter) PMID:18586090
- let-502 (Rho-associated protein kinase let-502): (Nematoda Life Stage, in situ reporter) PMID:10208747
- hbl-1 (C2H2-type domain-containing protein;Hunchback-like protein): (Nematoda Life Stage, in situ reporter) PMID:12737800; (Nematoda Life Stage, in situ reporter) PMID:9917360
- ets-4 (Transcription factor ets-4): (Nematoda Life Stage, in situ reporter) PMID:11175356
- let-70 (Ubiquitin-conjugating enzyme E2 2): (Nematoda Life Stage, in situ reporter) PMID:8670823
- daf-3 (Smad protein daf-3): (Nematoda Life Stage, in situ reporter) PMID:9334330
- ceh-20 (Homeobox protein ceh-20): (Nematoda Life Stage, in situ reporter) PMID:15750187
- apr-1 (Adenomatous polyposis coli protein;Adenomatous polyposis coli protein-related protein 1): (Nematoda Life Stage, immunohistochemistry) PMID:10766743
- cul-2 (Cullin-2): (Nematoda Life Stage, immunohistochemistry) PMID:10587644
- pry-1 (Axin-like protein pry-1): (Nematoda Life Stage, in situ reporter) PMID:12023307
- dpy-7 (Cuticle collagen dpy-7): (Nematoda Life Stage, in situ reporter) PMID:9121480
- plx-1 (Sema domain-containing protein): (Nematoda Life Stage, in situ reporter) PMID:11959816
- unc-6 (Netrin unc-6): (Nematoda Life Stage, in situ reporter) PMID:20382828; (Nematoda Life Stage, in situ reporter) PMID:8562088
- lpr-1 (Lipocalin domain-containing protein;Lipocln_cytosolic_FA-bd_dom domain-containing protein): (Nematoda Life Stage, in situ reporter) PMID:19269285
- nhr-25 (Nuclear hormone receptor family member nhr-25): (Nematoda Life Stage, in situ reporter) PMID:10772806
- psa-3 (Transcriptional coregulator psa-3): (Nematoda Life Stage, in situ reporter) PMID:16824957
- unc-40 (Netrin receptor unc-40): (Nematoda Life Stage, in situ reporter) PMID:8861903
- egl-18 (Putative transcription factor egl-18): (Nematoda Life Stage, in situ reporter) PMID:14975731
- pax-3 (Paired box protein 3 homolog): (L1 larva Ce, in situ reporter) PMID:26953187
- elt-3 (Transcription factor elt-3): (Nematoda Life Stage, immunohistochemistry) PMID:10191044
- unc-73 (CRAL-TRIO domain-containing protein;DH domain-containing protein;Rho guanine nucleotide exchange factor 26;Triple functional domain protein): (Nematoda Life Stage, in situ reporter) PMID:9529254; (Nematoda Life Stage, in situ reporter) PMID:16140983
- daf-12 (Nuclear hormone receptor HR3;Nuclear hormone receptor family member daf-12): (Nematoda Life Stage, in situ reporter) PMID:10859169
- lin-39 (Homeobox protein lin-39): (Nematoda Life Stage, in situ reporter) PMID:16782085; (Nematoda Life Stage, in situ reporter) PMID:16412617
- nhr-40 (Nuclear hormone receptor family member nhr-40): (Nematoda Life Stage, in situ reporter) PMID:16920335
- lin-14 (Protein lin-14): (Nematoda Life Stage, immunohistochemistry) PMID:2922060
- cye-1 (G1/S-specific cyclin-E): (Nematoda Life Stage, immunohistochemistry) PMID:12606285
- ref-2 (Zinc finger transcription factor ref-2): (Nematoda Life Stage, in situ reporter) PMID:23586691; (Nematoda Life Stage, in situ reporter) PMID:17244357; 1 more
- mab-5 (Homeobox protein mab-5): (Nematoda Life Stage, immunohistochemistry) PMID:8103754
- qua-1 (Protein qua-1): (Nematoda Life Stage, in situ reporter) PMID:16502424
- vab-15 (Homeobox protein vab-15): (Nematoda Life Stage, in situ reporter) PMID:11333230
- dpy-19 (C-mannosyltransferase dpy-19): (Nematoda Life Stage, in situ reporter) PMID:11023868
- unc-83 (KASH domain-containing protein;Nuclear migration protein unc-83): (Nematoda Life Stage, immunohistochemistry) PMID:11748140
- wrt-8 (Warthog protein 8 N-product): (Nematoda Life Stage, in situ reporter) PMID:10523520

Structure: P8
The eighth (count from anterior-most) of twelve postembryonic blast cells for ventral cord motorneurons, ventral hypodermis, vulva, male preanal ganglion; ventral hypodermis in L1.
Identifier: WBbt:0006777
Parent terms: is a ventral cord blast cell
